GO term: middle ear morphogenesis
Species: Macaca mulatta
Database: Gene Ontology annotations
Description: The process in which the anatomical structures of the middle ear are generated and organized. The middle ear is the air-filled cavity within the skull of vertebrates that lies between the outer ear and the inner ear. It is linked to the pharynx (and therefore to outside air) via the Eustachian tube and in mammals contains the three ear ossicles, which transmit auditory vibrations from the outer ear (via the tympanum) to the inner ear (via the oval window).
Identifier: GO:0042474
Parent terms: is a embryonic morphogenesis; part of ear morphogenesis
Aspect: biological process
Evidence codes: IEA electronic annotation

Genes annotated directly: involved in, IEA (4):
- EDNRA (endothelin receptor type A)
- GSC (goosecoid homeobox)
- NOG (noggin)
- OSR1 (odd-skipped related transcription factor 1)
